DBNL (Homo sapiens): relations recorded in curated interaction databases

DBNL interacts with ACBD3 (BioGRID) [PMID 35831314]; ACD (IntAct/BioGRID) [PMID 21044950]; ACLY (BioGRID) [PMID 35831314]; ACTB (BioGRID) [PMID 34079125]; ACTC1 (BioGRID) [PMID 30890647]; ACTR3 (BioGRID) [PMID 34079125]; ADAM10 (IntAct) [PMID 25036101]; AGFG1 (BioGRID) [PMID 22863883]; AGPAT1 (BioGRID) [PMID 33961781]; ALAD (BioGRID) [PMID 22863883]; ALG3 (BioGRID) [PMID 33961781]; APEX1 (BioGRID) [PMID 28986522]; ARPC1A (BioGRID) [PMID 35271311]; ARPC2 (BioGRID) [PMID 35271311]; ARPC5 (BioGRID) [PMID 35271311]; ARPC5L (BioGRID) [PMID 35271311]; ASXL2 (BioGRID) [PMID 33995658]; ATG16L1 (BioGRID) [PMID 30196744]; BAG2 (BioGRID) [PMID 33961781]; BAG3 (BioGRID) [PMID 23824909]; BAG6 (IntAct) [PMID 32814053]; BAP1 (BioGRID) [PMID 35446349]; BICD1 (BioGRID) [PMID 28718761]; BICD2 (BioGRID) [PMID 28718761]; BIRC3 (BioGRID) [PMID 30948266].
DBNL interacts with C18orf21 (BioGRID) [PMID 33961781]; CALD1 (BioGRID) [PMID 35271311]; CAMK2A (IntAct/BioGRID) [PMID 29426014]; CAMK2D (IntAct/BioGRID) [PMID 29426014]; CAPZA2 (BioGRID) [PMID 35271311]; CAPZB (BioGRID) [PMID 35271311]; CASP3 (BioGRID) [PMID 11689006]; CBL (BioGRID) [PMID 17306257]; CBS (BioGRID) [PMID 22863883]; CCNF (BioGRID) [PMID 33729478, 36114006]; CCR1 (BioGRID) [PMID 33961781]; CDH1 (BioGRID) [PMID 25468996]; CDK4 (IntAct/BioGRID) [PMID 17353931]; CFL1 (BioGRID) [PMID 26344197]; CFTR (IntAct/BioGRID) [PMID 26618866, 31324722, 36012204]; CMAS (IntAct/BioGRID) [PMID 26186194, 28514442, 33961781]; CNP (BioGRID) [PMID 33961781]; CNPY3 (BioGRID) [PMID 36966971]; COPA (BioGRID) [PMID 35831314]; COPB1 (BioGRID) [PMID 35831314]; COPB2 (BioGRID) [PMID 35831314]; CRYBG1 (BioGRID) [PMID 35831314]; CUL1 (BioGRID) [PMID 21145461]; CYP4F8 (IntAct/BioGRID) [PMID 17353931]; DCTN4 (BioGRID) [PMID 35831314].
DBNL interacts with DDX5 (BioGRID) [PMID 22863883]; DNALI1 (IntAct) [PMID 32814053]; DNPEP (IntAct/BioGRID) [PMID 17353931]; DR1 (BioGRID) [PMID 22863883]; DUSP8 (BioGRID) [PMID 27432908]; DYNC1LI1 (BioGRID) [PMID 28718761]; DYNC1LI2 (BioGRID) [PMID 28718761]; DYRK1A (BioGRID) [PMID 30979931]; ECI2 (IntAct/BioGRID) [PMID 26186194, 28514442, 33961781]; EGLN3 (BioGRID) [PMID 26972000]; EIF2AK2 (IntAct/BioGRID) [PMID 17353931]; ERO1A (BioGRID) [PMID 22863883]; ESR1 (IntAct/BioGRID) [PMID 31527615]; ESR2 (BioGRID) [PMID 29509190]; EZH2 (BioGRID) [PMID 36517590]; FGB (BioGRID) [PMID 33961781]; FGD5 (IntAct/BioGRID) [PMID 32203420]; FGD6 (IntAct/BioGRID) [PMID 26186194, 28514442, 32203420, 33961781]; FGFR3 (IntAct) [PMID 32814053]; FOXO1 (BioGRID) [PMID 36964488]; G3BP1 (BioGRID) [PMID 35831314]; GANAB (BioGRID) [PMID 35831314]; GBF1 (BioGRID) [PMID 31519766]; GON7 (BioGRID) [PMID 22863883]; GOT1 (BioGRID) [PMID 33961781].
DBNL interacts with GPN1 (BioGRID) [PMID 22863883]; GPS2 (BioGRID) [PMID 17353931]; GRIN2C (IntAct) [PMID 32814053]; GSN (IntAct) [PMID 32814053]; GTF2E2 (IntAct/BioGRID) [PMID 28514442, 33961781]; HDDC3 (BioGRID) [PMID 33961781]; HERC2 (IntAct/BioGRID) [PMID 17353931, 26186194, 28514442, 33961781]; HIRA (BioGRID) [PMID 35271311]; HOMER1 (BioGRID) [PMID 22043307]; HSP90B1 (BioGRID) [PMID 35831314]; HSPA1A (BioGRID) [PMID 33961781]; HSPA1B (BioGRID) [PMID 33961781]; HSPA2 (BioGRID) [PMID 33961781]; HSPA7 (BioGRID) [PMID 33961781]; HSPA8 (BioGRID) [PMID 33961781]; HSPBP1 (BioGRID) [PMID 22863883, 33961781]; HTT (IntAct) [PMID 32814053]; INTS3 (BioGRID) [PMID 35831314]; KAT6A (BioGRID) [PMID 33995658]; KDM5B (BioGRID) [PMID 19336002]; KLF11 (IntAct) [PMID 32814053]; KLHL14 (BioGRID) [PMID 33961781]; KLK10 (BioGRID) [PMID 33961781]; LAT (IntAct) [PMID 17306257]; LPP (BioGRID) [PMID 22863883].
DBNL interacts with LRSAM1 (BioGRID) [PMID 22863883]; MAP4K1 (BioGRID/HPRD) [PMID 10567356, 14729663]; MAP4K3 (BioGRID) [PMID 32640226]; MAP4K5 (BioGRID) [PMID 32640226]; MAP7D1 (BioGRID) [PMID 33961781]; MAPT (IntAct) [PMID 35063084]; MCM2 (BioGRID) [PMID 35831314]; MCM4 (BioGRID) [PMID 35831314]; MCM7 (BioGRID) [PMID 35831314]; MRPL42 (BioGRID) [PMID 33961781]; MYC (BioGRID) [PMID 29467282]; NAA40 (BioGRID) [PMID 33916271]; NEURL4 (IntAct/BioGRID/HPRD) [PMID 17353931, 26186194, 28514442, 29426014, 33961781]; NTRK1 (BioGRID) [PMID 25921289]; NUP43 (BioGRID) [PMID 26912792]; OGT (BioGRID) [PMID 22863883, 32994395]; OSGEP (BioGRID) [PMID 33961781]; P3H1 (BioGRID) [PMID 22863883]; PAQR3 (BioGRID) [PMID 33961781]; PHF23 (BioGRID) [PMID 35831314]; PINK1 (BioGRID) [PMID 33961781]; PLCH1 (BioGRID) [PMID 35831314]; PLEKHA4 (BioGRID) [PMID 31091453]; PLIN3 (BioGRID) [PMID 22863883]; POLR1A (BioGRID) [PMID 35831314].
DBNL interacts with POT1 (IntAct/BioGRID) [PMID 21044950]; PPME1 (BioGRID) [PMID 22863883]; PRKRIP1 (BioGRID) [PMID 35831314]; RANGAP1 (BioGRID) [PMID 22863883]; RB1CC1 (IntAct/BioGRID) [PMID 17353931]; RBM23 (IntAct/BioGRID) [PMID 26186194, 28514442, 33961781]; RPL35A (BioGRID) [PMID 33961781]; SAR1B (BioGRID) [PMID 35271311]; SH2D4A (IntAct/BioGRID/HPRD) [PMID 16189514, 19060904, 25416956, 32296183]; SH3BP2 (IntAct/BioGRID/HPRD) [PMID 17306257, 32296183]; SH3PXD2B (BioGRID) [PMID 33961781]; SHANK3 (IntAct/BioGRID) [PMID 21653829]; SMC1A (BioGRID) [PMID 35831314]; SNCA (BioGRID) [PMID 36634849]; SRRT (BioGRID) [PMID 35831314]; SSUH2 (BioGRID) [PMID 33961781]; STAG2 (BioGRID) [PMID 35831314]; STAU1 (BioGRID) [PMID 36232890]; SWSAP1 (IntAct) [PMID 31665741]; SYK (HPRD) [PMID 9891087]; SYMPK (BioGRID) [PMID 35831314]; TAT (BioGRID) [PMID 33961781]; TERF1 (IntAct/BioGRID) [PMID 21044950]; TERF2IP (IntAct/BioGRID) [PMID 21044950]; TES (BioGRID) [PMID 28378594].
DBNL interacts with TGM1 (BioGRID) [PMID 33961781]; TMPRSS11E (BioGRID) [PMID 33961781]; TOLLIP (BioGRID) [PMID 33545068]; TPRKB (BioGRID) [PMID 22863883]; TRIM67 (BioGRID) [PMID 36215168]; TRPS1 (BioGRID) [PMID 35831314]; UBA5 (BioGRID) [PMID 22863883]; UBE3A (BioGRID) [PMID 22863883]; UBN2 (BioGRID) [PMID 35271311]; UBQLN1 (IntAct) [PMID 32814053]; USP20 (IntAct/BioGRID) [PMID 26186194, 28514442, 33961781]; VAV1 (IntAct) [PMID 17306257]; VPS35 (IntAct) [PMID 24980502]; WDR4 (BioGRID) [PMID 22863883]; XPC (BioGRID) [PMID 35831314]; YWHAG (IntAct/BioGRID) [PMID 36931259]; YWHAH (IntAct/BioGRID) [PMID 36931259]; ZAP70 (BioGRID/HPRD) [PMID 14557276]; ZFP69B (BioGRID) [PMID 33961781]; ZNF536 (BioGRID) [PMID 35271311]; ZRANB1 (BioGRID) [PMID 35944360].